LSR
Homo sapiens, Enrichr library BioPlex 2017

Set type: proteins that physically interact with the named protein or belong to its complex
Resource: http://bioplex.hms.harvard.edu/

Genes (22):
PCDHAC2 ADAM33 STON2 EPS15L1 RALBP1 ITSN1 VPS45 AP1B1 SMAD5 REPS1 ASIC4 SPINT2 SYNE4 IL9R EPS15 CLEC2D NRG1 AP2A2 ADGRG5 CDC50A GGT7 AP2A1
